D3 dopamine receptor binding
Sus scrofa, Gene Ontology annotations

Binding to a D3 dopamine receptor.

Identifier: GO:0031750
Parent terms: is a dopamine receptor binding
Aspect: molecular function
Evidence codes: IBA biological aspect of ancestor

Genes annotated directly (1):
- CLIC6 (chloride intracellular channel 6): enables, IBA
